Disease: hereditary spastic paraplegia 82
Species: Rattus norvegicus
Database: Rat Genome Database disease ontology annotations
Description: A hereditary spastic paraplegia characterized by onset in infancy of global developmental delay, significant motor impairment, and progressive spasticity mainly affecting the lower limbs that has material basis in homozygous or compound heterozygous mutation in the PCYT2 gene on chromosome 17q25.3.
Identifier: DOID:0112343
Synonyms: spastic paraplegia 82 autosomal recessive; SPG82
Parent terms: is a autosomal recessive disease; is a hereditary spastic paraplegia
Evidence codes: ISO sequence orthology

Genes annotated directly (1):
- Pcyt2 (phosphate cytidylyltransferase 2, ethanolamine): ISO from OMIM; ISO from ClinVar PMID:25741868
